molybdenum cofactor sulfurtransferase activity
Gallus gallus, Gene Ontology annotations

Catalysis of the reaction: AH2 + L-cysteine + Mo-molybdopterin = A + H2O + L-alanine + thio-Mo-molybdopterin.

Identifier: GO:0008265
Synonyms: Mo-molybdopterin cofactor sulfurase activity; Mo-molybdopterin cofactor sulphurase activity; molybdopterin cofactor sulfurase activity; molybdopterin synthase sulfurylase activity
Parent terms: is a sulfurtransferase activity
Aspect: molecular function
Evidence codes: IBA biological aspect of ancestor; IEA electronic annotation

Genes annotated directly (1):
- MOCOS (molybdenum cofactor sulfurase): enables, IEA; IBA
